Organism: Homo sapiens
Source: DGIdb

Targets (9):
- GABRA1 (gamma-aminobutyric acid type A receptor subunit alpha1): agonist; GuideToPharmacology
- GABRA2 (gamma-aminobutyric acid type A receptor subunit alpha2): agonist; GuideToPharmacology
- GABRA3 (gamma-aminobutyric acid type A receptor subunit alpha3): agonist; GuideToPharmacology
- GABRA4 (gamma-aminobutyric acid type A receptor subunit alpha4): agonist; GuideToPharmacology
- GABRA5 (gamma-aminobutyric acid type A receptor subunit alpha5): agonist; GuideToPharmacology
- GABRA6 (gamma-aminobutyric acid type A receptor subunit alpha6): agonist; GuideToPharmacology
- GABRR1 (gamma-aminobutyric acid type A receptor subunit rho1): inhibitor; GuideToPharmacology
- GABRR2 (gamma-aminobutyric acid type A receptor subunit rho2): inhibitor; GuideToPharmacology
- GABRR3 (gamma-aminobutyric acid type A receptor subunit rho3): inhibitor; GuideToPharmacology

Compound: PIPERIDINE-4-SULPHONIC ACID
